# long-chain fatty acyl-CoA hydrolase activity

Organism: Mus musculus
Source: Gene Ontology annotations
Aspect: molecular function
Evidence codes: IBA biological aspect of ancestor; IDA direct assay; IEA electronic annotation; IMP mutant phenotype; ISO sequence orthology; ISS sequence or structural similarity

Catalysis of the reaction: a long-chain fatty acyl-CoA + H2O = a long-chain fatty acid + CoA + H+. A long-chain fatty acid has an aliphatic tail containing 13 to 22 carbons.

Genes annotated directly (16):
- Abcd3 (ATP-binding cassette, sub-family D member 3): enables, ISS
- Acot11 (acyl-CoA thioesterase 11): enables, ISS; IBA; IEA; ISO
- Acot2 (acyl-CoA thioesterase 2): enables, ISO; IEA
- Acot7 (acyl-CoA thioesterase 7): enables, IDA PMID:11834298; IBA; IEA; ISO
- Acot8 (acyl-CoA thioesterase 8): enables, IDA (occurs in peroxisomal matrix) PMID:11673457; ISS; IEA; ISO
- Acot9 (acyl-CoA thioesterase 9): enables, IDA PMID:23864032; IEA
- Baat (bile acid-Coenzyme A: amino acid N-acyltransferase): enables, IEA; ISO
- Cln5 (ceroid-lipofuscinosis, neuronal 5): enables, IDA PMID:35427157; IEA; ISO
- Desi1 (desumoylating isopeptidase 1): enables, ISS; IEA; ISO
- Desi2 (desumoylating isopeptidase 2): enables, ISS; IEA; ISO
- Hadha (hydroxyacyl-CoA dehydrogenase trifunctional multienzyme complex subunit alpha): enables, IEA; ISO
- Hnf4a (hepatic nuclear factor 4, alpha): enables, ISO
- Mblac2 (metallo-beta-lactamase domain containing 2): enables, IEA; ISO
- Pla2g6 (phospholipase A2, group VI): enables, IMP PMID:18937505; ISS; IBA; ISO; 1 more
- Them4 (thioesterase superfamily member 4): enables, ISS; IBA; IEA; ISO
- Them5 (thioesterase superfamily member 5): enables, ISS; IBA; IEA; ISO

Genes annotated directly: enables, IEA (10):
- Abcd1 (ATP-binding cassette, sub-family D member 1)
- Acaa2 (acetyl-CoA acyltransferase 2)
- Acot1 (acyl-CoA thioesterase 1)
- Acot13 (acyl-CoA thioesterase 13)
- Acot3 (acyl-CoA thioesterase 3)
- Acot5 (acyl-CoA thioesterase 5)
- Acot6 (acyl-CoA thioesterase 6)
- Olah (oleoyl-ACP hydrolase)
- Ppt1 (palmitoyl-protein thioesterase 1)
- Ppt2 (palmitoyl-protein thioesterase 2)

Identifier: GO:0052816
Parent terms: is a fatty acyl-CoA hydrolase activity
